negative regulation of cell integrity MAPK cascade
Schizosaccharomyces pombe, Gene Ontology annotations

Any process that stops, prevents or reduces the frequency, rate or extent of a cell integrity MAPK cascade.

Identifier: GO:1903138
Synonyms: negative regulation of cell integrity MAPK pathway
Parent terms: is a negative regulation of stress-activated MAPK cascade; is a regulation of cell integrity MAPK cascade
Regulates: negatively regulates cell integrity MAPK cascade
Aspect: biological process
Evidence codes: EXP inferred from experiment; IMP mutant phenotype

Genes annotated directly (6):
- cpc2 (40S ribosomal protein RACK1): involved in, IMP PMID:19625445
- pmp1 (dual-specificity MAP kinase phosphatase Pmp1): involved in, EXP PMID:9427748
- pom1 (DYRK family cell polarity protein kinase Pom1): involved in, IMP PMID:20164182
- rga4 (Rho-type GTPase-activating protein Rga4): involved in, IMP PMID:20164182
- rga7 (Rho-type GTPase-activating protein Rga7): involved in, IMP PMID:20164182
- rnc1 (RNA-binding protein Rnc1): involved in, IMP PMID:12931193
